colon adenocarcinoma (part 2 of 2)
Rattus norvegicus, Rat Genome Database disease ontology annotations

A colon carcinoma that derives from epithelial cells of glandular origin.

Identifier: DOID:234
Synonyms: adenocarcinoma of colon; adenocarcinoma of the colon; colonic adenocarcinoma
Parent terms: is a colorectal adenocarcinoma; is a large intestine adenocarcinoma; is a colon carcinoma
Child terms with annotated genes: colon signet ring adenocarcinoma (1)
Evidence codes: IAGP association of genotype and phenotype; IEP expression pattern; IMP mutant phenotype; ISO sequence orthology

Genes annotated directly: ISO from ClinVar, continued:
Cpz, Cracdl, Cracr2b, Cramp1, Crcp, Creb1, Creb3, Creb3l2, Creb3l4, Creb5, Crebbp, Creld2, Crim1, Crispld1, Crispld2, Crlf3, Crocc, Crot, Crtam, Crtc1, Cry2, Crybg3, Cryz, Cryzl1, Csad,
Csmd2, Csnk2a1, Csnk2a2, Cstf2, Ctc1, Ctdp1, Ctif, Ctnnbl1, Ctr9, Ctrl, Ctsa, Ctsh, Ctsk, Cttn, Cttnbp2, Cul3, Cul5, Cul9, Cxxc4, Cyb5r3, Cyp2c11, Cyrib, Cytip, Dab2ip, Dbf4b,
Dbn1, Dcaf1, Dcaf11, Dcaf12, Dcaf13, Dcbld1, Dcbld2, Dchs2, Dck, Dclk2, Dclre1c, Dcstamp, Dctn3, Dctn4, Ddah2, Ddb1, Ddhd1, Ddx1, Ddx11, Ddx19a, Ddx46, Ddx5, Ddx50, Ddx51, Ddx52,
Ddx54, Ddx6, Deaf1, Decr2, Dele1, Dennd2a, Dennd5a, Depdc1b, Derl1, Desi2, Dgcr8, Dgka, Dgkd, Dgkz, Dglucy, Dguok, Dhodh, Dhrs13, Dhrs7b, Dhx16, Dhx33, Dhx34, Dhx36, Dhx40, Dhx8,
Dhx9, Dip2a, Dip2b, Dis3, Dis3l, Dlgap2, Dll1, Dmac2, Dmbt1, Dmkn, Dmxl1, Dnaaf9, Dnah14, Dnah2, Dnah3, Dnaja3, Dnajb12, Dnajb14, Dnajb5, Dnajb9, Dnajc13, Dnajc15, Dnajc18, Dnajc3, Dnajc7,
Dnal4, Dnase1, Dnase1l1, Dnhd1, Dnm1, Dnttip1, Dock2, Dock4, Dock5, Dock7, Dock9, Dop1b, Dot1l, Dpf2, Dpp7, Dpy19l1, Drap1, Drosha, Dsc2, Dsel, Dsp, Dstyk, Dtl, Dtnb, Dusp16,
Dusp22, Dvl2, Dym, Dync1h1, Dync1li1, Dync1li2, Dync2i1, Dynlt3, Dzank1, Dzip1l, Dzip3, E2f5, E2f6, E4f1, Eaf1, Ebf2, Ecd, Echdc1, Echs1, Ecm1, Ect2, Eda2r, Edc4, Eea1, Eef1g,
Eepd1, Efcab12, Efcab5, Efemp1, Efr3a, Egflam, Ehbp1, Ehmt1, Eif2ak4, Eif3b, Eif3m, Eif4a2, Eif4e2, Eif4e3, Eif4g2, Eif6, Eipr1, Elapor1, Elf1, Elf3, Elf4, Elk1, Ell3, Elmo1, Eln,
Eloa, Elovl6, Elp1, Elp3, Emc3, Emc7, Emc8, Eme2, Emg1, Eml2, Eml3, Eml4, Eml5, Emsy, Enah, Enc1, Endov, Engase, Eno2, Enpp4, Entpd2, Entpd4, Entpd5, Entpd6, Entr1,
Eogt, Ep400, Epb41l2, Epb41l5, Epc1, Epc2, Epg5, Epha10, Epha3, Epha7, Ephb1, Ephb6, Ephx1, Ephx2, Epn1, Epn2, Eprs1, Eps15l1, Eps8, Eps8l1, Eps8l2, Eps8l3, Epyc, Eral1, Erap1,
Erbin, Erc1, Ercc1, Ercc3, Ercc6, Erg, Erg28, Ermn, Ermp1, Ern2, Errfi1, Esf1, Espl1, Espnl, Esrrg, Esyt2, Etf1, Etnk2, Ets2, Evpl, Exoc3l1, Exoc3l4, Exoc6, Exoc6b, Exosc1,
Exosc10, Ezr, F5, F8, Fads2, Fads3, Faf2, Fahd1, Faim2, Fam110b, Fam120b, Fam120c, Fam13a, Fam149a, Fam163a, Fam169a, Fam171b, Fam193a, Fam221a, Fam227b, Fam32a, Fam81b, Fam91a1, Fan1, Fancd2,
Fancl, Fank1, Fap, Farp2, Fastkd1, Fat4, Faxdc2, Fbh1, Fbln2, Fbrsl1, Fbxl13, Fbxl17, Fbxl19, Fbxl20, Fbxl3, Fbxl6, Fbxo11, Fbxo16, Fbxo22, Fbxo31, Fbxo33, Fbxo4, Fbxo5, Fbxo9, Fbxw11,
Fbxw4, Fbxw7, Fbxw8, Fbxw9, Fcgbp, Fcho2, Fchsd1, Fcsk, Fdft1, Fdx1, Fer, Fermt1, Fgd6, Fgf12, Fgfr2, Fhip1a, Fhip2a, Fhod3, Fibp, Fip1l1, Fkbp9, Flna, Flvcr2, Flywch1, Fmnl2,
Fnbp1, Fnbp4, Fndc3b, Fnta, Focad, Foxk1, Fpgs, Fra10ac1, Frs3, Fry, Fryl, Fsaf1, Ftsj3, Fubp3, Fus, Fxyd1, Fxyd3, Fyb2, Fyn, Fzd6, Fzr1, G2, G3bp1, Gabpb2, Gabra3,
Gabrb1, Gabrd, Gabrr2, Gak, Galm, Galnt8, Galt, Ganc, Gapvd1, Garnl3, Garre1, Gart, Gas2l3, Gatad2a, Gba3, Gca, Gcat, Gcn1, Gda, Gemin6, Gfm2, Gga2, Ggh, Ggps1, Ggt1,
Ggt5, Ggt6, Ghitm, Gigyf2, Gimap6, Gins1, Glb1l2, Glcci1, Gldn, Glg1, Glmp, Gls, Gltp, Glul, Glyctk, Gmip, Gmnn, Gna15, Gnai2, Gnb2, Gnb5, Gnl1, Gnl2, Gnpda2, Gns,
Golga2, Golga4, Golt1b, Gon4l, Gorasp2, Got2, Gpa33, Gpam, Gpat3, Gpatch1, Gpbp1, Gpc1, Gpc6, Gphn, Gphra, Gpi, Gpn1, Gpr108, Gpr155, Gpr176, Gpr180, Gpr35, Gprin2, Gps1, Gpt,
Gramd1b, Grb7, Greb1, Grid2, Grik4, Grik5, Grin2d, Grip1, Grip2, Grk5, Grk6, Grm2, Grm8, Gsdma, Gsdmd, Gsdme, Gse1, Gsr, Gstcd, Gstm2, Gstm4, Gtf2b, Gtf2f1, Gtf2f2, Gtf3c1,
Gtf3c3, Gtpbp4, Gtse1, Gucy1b1, Guf1, Gulp1, Gxylt1, Gxylt2, Gys1, Gzmk, Habp4, Hacl1, Hadh, Hadhb, Hapln3, Hat1, Haus8, Hbs1l, Hcn3, Hcst, Hdac10, Hdac11, Hdac4, Hdac5, Hdlbp,
Heatr1, Heatr5a, Heg1, Hells, Helq, Helz, Helz2, Hepacam2, Heph, Herc2, Herc3, Hesx1, Hfm1, Hhat, Hhip, Hibadh, Hic2, Hipk3, Hk2, Hkdc1, Hm13, Hmcn1, Hmgn2, Hmgn3, Hmox2,
Hnf4a, Hnrnpa1, Hnrnpa2b1, Hnrnpa3, Hnrnpc, Hnrnpd, Hnrnph3, Hnrnpk, Hnrnpl, Hnrnpll, Hnrnpm, Hoxa3, Hoxc12, Hp1bp3, Hpf1, Hpgds, Hps3, Hr, Hsbp1l1, Hscb, Hsd17b14, Hspa4l, Hspa5, Hspbp1, Hspd1,
Hspg2, Hsph1, Htra1, Htt, Huwe1, Hvcn1, Hykk, Hyou1, Iars1, Ica1l, Ice1, Ice2, Icos, Id3, Idh1, Ifih1, Ifng, Ifrd1, Ifrd2, Ift122, Ift88, Iftap, Igf2r, Igsf21, Igsf8,
Il11, Il11ra1, Il17rb, Il20ra, Il3ra, Il6r, Il7, Il9r, Ilkap, Immt, Imp4, Ing5, Inppl1, Ints1, Ints14, Ints3, Ints6l, Ints7, Ipo13, Ipo5, Ipo9, Ipp, Iqce, Iqgap3, Irag2,
Irf1, Irf2, Irx2, Iscu, Isyna1, Itfg2, Itga2b, Itga3, Itga8, Itga9, Itgae, Itgam, Itgav, Itgb6, Itgb7, Itgb8, Itih6, Itk, Itpkb, Itpkc, Itpr2, Itpr3, Itprid2, Itpripl2, Itsn2,
Ivd, Jag1, Jak1, Jarid2, Jmjd1c, Jmjd4, Kansl2, Kat14, Katna1, Katnb1, Katnbl1, Katnip, Kbtbd11, Kbtbd4, Kcng3, Kcnk6, Kcnk7, Kcnn3, Kcnn4, Kcnv1, Kctd20, Kdm1b, Kdm3b, Kdm4a, Kdm5b,
Khdc4, Khnyn, Khsrp, Kiaa0319, Kiaa0319l, Kif13a, Kif13b, Kif16b, Kif1c, Kif23, Kif24, Kif27, Kif2a, Kif3a, Kifc3, Kiz, Klc1, Klf11, Klhdc4, Klhdc8b, Klhl13, Klhl2, Klhl20, Klhl26, Klhl36,
Klhl41, Klk15, Klk7, Klk8, Klrc3, Kmt2a, Kmt2b, Kmt2c, Kmt2d, Kmt2e, Kmt5c, Knl1, Knop1, Kntc1, Kpna2, Kpna4, Kremen1, Kri1, Krit1, Krt17, Krt75, Krt9, Ktn1, Kynu, L3mbtl1,
L3mbtl2, Lactb, Lair1, Lama1, Lamb3, Lamc2, Lamc3, Lamp1, Lancl2, Lancl3, Large2, Larp1, Larp4, Lars1, Lat, Lats1, Layn, Lbp, Lbr, Lca5, Lcn10, Ldlr, Leng8, Lepr, Lfng,
Lgals2, Lgals3, Lgals3bp, Lgals5, Lgals8, Lgals9, Lgr4, Lgr6, Lhfpl2, Lig3, Lilrb4, Limk2, Lims1, Lims2, Lipg, Llgl2, Lman2l, Lmbrd1, Lmbrd2, Lmcd1, Lmf2, Lmna, Lmo7, Lnpk, Lnx1,
Lonp1, Lonrf3, Loxhd1, Loxl2, Loxl4, Lpar3, Lpcat1, Lrch2, Lrch4, Lrig3, Lrp1, Lrpprc, Lrrc27, Lrrc28, Lrrc31, Lrrc42, Lrrc45, Lrrc72, Lrrfip1, Lrriq1, Lrrk2, Lrrn1, Lsm11, Lsm14a, Ltbp4,
Ltf, Lyg1, Lyn, Lyrm1, Macf1, Maco1, Macrod1, Macrod2, Mad1l1, Maea, Mageb2, Maged2, Magi1, Magix, Magt1, Malt1, Mamdc2, Man2a2, Man2b2, Manea, Manf, Map1s, Map2k3, Map2k4, Map2k5,
Map2k6, Map3k10, Map3k15, Map3k6, Map4k1, Map4k4, Map4k5, Map6, Map7d1, Mapk13, Mapkapk3, Mapre1, Marchf5, Marchf7, Marf1, Mast2, Mast3, Mastl, Mat2b, Matn2, Matr3, Mbd1, Mboat2, Mboat7, Mbtd1,
Mcemp1, Mcf2l, Mcm2, Mcm4, Mcm5, Mcm8, Mcmbp, Mcoln3, Mcts1, Me3, Med12, Med13, Med13l, Med14, Med15, Med21, Med24, Med27, Med30, Mef2a, Megf6, Megf8, Mei1, Memo1, Meox2,
Mep1a, Metap1d, Metap2, Metrnl, Mettl14, Mettl23, Mettl25, Mettl25b, Mettl8, Mex3b, Mfap4, Mfge8, Mfsd1, Mfsd11, Mfsd12, Mfsd8, Mga, Mgam, Mgll, Mgrn1, Mical1, Mical2, Micall2, Micu3, Mideas,
Mien1, Miip, Mill2, Mims1, Mindy2, Mipep, Mis12, Mis18bp1, Mix23, Mknk1, Mknk2, Mlec, Mlip, Mllt10, Mllt6, Mmp1, Mmp12, Mmp17, Mmrn2, Mms19, Mnmip1, Mnt, Mob3b, Mon2, Morc3,
Morf4l1, Morn1, Mr1, Mrc2, Mre11, Mri1, Mrm3, Mrnip, Mrpl12, Mrpl17, Mrpl19, Mrpl37, Mrpl47, Mrpl9, Mrps15, Mrps18b, Mrps25, Mrps27, Mrps30, Mrps9, Mrs2, Mrtfb, Ms4a6a, Ms4a7, Msh2,
Msh4, Msln, Msra, Mss51, Mst1r, Mta2, Mtap, Mtbp, Mtch1, Mtch2, Mtcl2, Mtf2, Mtg2, Mthfd2, Mtmr1, Mtmr11, Mtmr14, Mtor, Mtrf1l, Mtus1, Mtus2, Muc17, Muc2, Muc4, Muc5b,
Muc6, Mul1, Mvk, Mxi1, Mxra8, Myadm, Myb, Mybl2, Mycbp2, Mycbpap, Myh10, Myh11, Myh9, Mylip, Mynn, Myo10, Myo16, Myo1a, Myo1b, Myo5b, Myo7b, Myo9a, Myo9b, Myof, Mzt1,
N4bp2, N4bp2l2, Naa25, Naaa, Nabp1, Nadsyn1, Nae1, Naf1, Nagk, Nagpa, Nampt, Nap1l1, Nap1l4, Napg, Naprt, Narf, Nasp, Nat10, Nat9, Nav2, Nbeal2, Nbr1, Ncam2, Ncapd2, Ncapd3,
Ncapg, Ncapg2, Nceh1, Ncf4, Nckap1, Nckap5, Nckipsd, Ncoa1, Ncoa6, Ncoa7, Ncor2, Nde1, Ndel1, Ndst3, Ndufa10, Ndufb3, Ndufb5, Ndufs8, Nedd4, Nedd9, Nefm, Nek3, Nelfb, Nelfe, Nemp1,
Neo1, Neto2, Neurl4, Nf1, Nf2, Nfia, Nfkb2, Nfrkb, Nfx1, Ngdn, Ngef, Ngly1, Nhsl1, Nid2, Nif3l1, Nin, Nip7, Nipal1, Nipsnap1, Nipsnap3b, Nit2, Nkapd1, Nlrc3, Nlrc5, Nlrp1a,
Nlrp3, Nmd3, Nme3, Nmt1, Noa1, Noc2l, Nol11, Nol9, Nom1, Nop53, Nop56, Nox4, Noxa1, Npc1l1, Npdc1, Npnt, Nr1d2, Nr2c2, Nr3c1, Nr3c2, Nr5a2, Nr6a1, Nrap, Nrg1, Nrp1,
Nrxn1, Nsd2, Nsrp1, Nsun2, Nsun4, Nsun6, Nt5dc1, Nt5dc2, Ntaq1, Ntng1, Nucleolin, Nudt22, Nufip1, Nuggc, Numa1, Nup153, Nup155, Nup160, Nup188, Nup35, Nup50, Nup54, Nup85, Nup93, Nus1,
Nutf2, Nvl, Nxf1, Nxf2, Nxt1, Oas3, Obscn, Ocel1, Odf2l, Ogfod3, Oit3, Olfml3, Ophn1, Optn, Or51e1, Orc1, Orc2, Orc3, Orc4, Osbp, Osbpl2, Osgin2, Ost4, Ostf1, Otoa,
Oxct1, Oxnad1, Oxsr1, P3h2, P3h4, P4ha1, P4hb, Pabpc4l, Pacrgl, Padi1, Padi2, Pafah1b2, Pak1, Pak4, Pald1, Palmd, Pam, Pan2, Pank3, Papln, Papola, Pappa, Pard3, Pard3b, Pard6b,
Parg, Parl, Parp12, Parp4, Parp8, Parpbp, Parvb, Patj, Patl1, Pax3, Pax8, Pbrm1, Pcdh11x, Pced1a, Pcgf2, Pcgf5, Pcid2, Pclo, Pcm1, Pcmt1, Pcnx1, Pcnx4, Pcolce2, Pcsk9, Pdcd10,
Pdcd11, Pdcd4, Pdcd5, Pdcd6ip, Pdcd7, Pde3b, Pde4dip, Pdia4, Pdia5, Pdk2, Pdk3, Pdlim1, Pdlim5, Pdpk1, Pds5a, Pds5b, Pdxdc1, Peak1, Peg10, Peli1, Per3, Pes1, Pfdn4, Pfkfb1, Pfkfb2,
Pfkfb3, Pfkp, Pgam5, Pgap6, Pgbd1, Pgbd5, Pgd, Pgm1, Pgm2l1, Pgm5, Phf10, Phf14, Phf23, Phkb, Phlda3, Phlpp1, Phpt1, Phtf1, Phtf2, Phykpl, Pi4ka, Pias2, Pias4, Picalm, Pif1,
Pign, Pigr, Pigz, Pik3ap1, Pik3c2b, Pik3cd, Pik3ip1, Pik3r2, Pim1, Pimreg, Pip5k1a, Pip5k1c, Pitpna, Piwil1, Piwil2, Pkd1, Pkd2, Pkdcc, Pklr, Pkn1, Pla2g4d, Pla2g4f, Plb1, Plbd2, Plcb3,
Plcb4, Plcd1, Plcd3, Plce1, Plch1, Plch2, Plcl2, Plcxd1, Pld2, Plekha1, Plekha4, Plekha5, Plekha6, Plekhb1, Plekhm2, Plg, Plin4, Plk2, Plk4, Plod1, Plod3, Plscr1, Pltp, Plxdc1, Plxna3,
Plxna4, Plxnb2, Plxnb3, Plxnc1, Pmfbp1, Pnpla8, Podnl1, Pof1b, Pofut1, Poglut1, Pogz, Pola1, Polb, Pold2, Polg, Poli, Polk, Poln, Polq, Polr2g, Polr3b, Polr3e, Polr3gl, Polrmt, Pom121,
Porcn, Pou2f1, Ppa1, Ppat, Ppfibp1, Ppfibp2, Ppia, Ppif, Ppig, Ppih, Ppil4, Ppip5k2, Ppl, Ppm1f, Ppm1h, Ppm1n, Ppox, Ppp1r10, Ppp1r12a, Ppp1r13b, Ppp2r1b, Ppp2r2a, Ppp2r3b, Ppp3cb, Ppp4r3b,
Ppp6c, Pptc7, Prcc, Prdm15, Prdm4, Prdm9, Prepl, Prickle1, Prim2, Prkaa1, Prkca, Prkch, Prkci, Prkcq, Prkdc, Prkn, Prlr, Prmt2ip, Prmt7, Prom2, Proser3, Proz, Prpf38b, Prpf39, Prpf40a,
Prpf4b, Prr11, Prrc1, Prrc2a, Prrc2c, Prss53, Prune2, Prxl2a, Psen1, Psma1, Psma2, Psma7, Psmc5, Psmd9, Psmf1, Psmg4, Pstk, Pstpip1, Ptar1, Ptcd3, Ptgdr, Ptgfrn, Ptgr1, Pth1r, Ptk2,
Ptk6, Ptma, Ptms, Ptpn14, Ptpn18, Ptpn3, Ptpn9, Ptpra, Ptprb, Ptpre, Ptprf, Ptprk, Ptprn, Ptprn2, Ptprr, Ptpru, Pttg1ip, Pus7, Pwp1, Pwp2, Pycr3, Pygb, Pyroxd1, Qars1, Qrich2,
Qrsl1, Qser1, Qtgal, Qtrt2, R3hcc1l, Rab10, Rab11a, Rab11b, Rab11fip1, Rab11fip4, Rab13, Rab22a, Rab23, Rab26, Rab27a, Rab5c, Rab6b, Rabep1, Rabep2, Rabepk, Rabl6, Racgap1, Rad50, Rad54l, Ralgapa2,
Ralgps2, Ranbp10, Ranbp17, Rangap1, Rap1b, Rapgef5, Rarg, Rars1, Rars2, Rasa2, Rasef, Rasgrf2, Rb1cc1, Rbbp4, Rbbp6, Rbbp7, Rbbp8, Rbl1, Rbl2, Rbm10, Rbm17, Rbm19, Rbm25, Rbm28, Rbm34,
Rbm42, Rbm5, Rbm6, Rbmx, Rbpj, Rc3h1, Rcc2, Rce1, Rcor1, Rcor3, Rcsd1, Rdh13, Rec8, Reck, Recql, Recql5, Reep4, Reln, Rem2, Reps1, Retsat, Rev3l, Rexo1, Rfc4, Rfc5,
Rgl3, Rgs20, Rgs3, Rgs9, Rhbdd1, Rhbdf1, Rhd, Rhoa, Rhod, Rhpn2, Ric1, Rif1, Rig1, Rims1, Riok1, Riok3, Riox2, Ripk2, Ripor3, Rlig1, Rmnd5a, Rnf10, Rnf123, Rnf125, Rnf126,
Rnf128, Rnf145, Rnf167, Rnf182, Rnf19b, Rnf2, Rnf20, Rnf207, Rnf213, Rnf25, Rnf31, Rnf38, Rnf41, Rnf44, Rnf6, Rnft1, Rngtt, Rnpepl1, Rpa1, Rpgrip1l, Rpl10, Rpl28, Rpl39, Rpl7, Rpl7a,
Rpl8, Rpn1, Rprd1a, Rprd1b, Rps15a, Rps16, Rps2, Rps6ka6, Rps6kb1, Rpusd3, Rpusd4, Rrbp1, Rreb1, Rrp1, Rrp7a, Rsl24d1, Rsph3, Rsph4a, Rsph9, Rsu1, RT1-CE16, RT1-Db1, RT1-DMb, RT1-DOa, Rtcb,
Rtf2, Rtkn, Rtraf, Rttn, Rusf1, Rwdd1, Rwdd4, Rxrb, Saal1, Sacm1l, Safb2, Samd12, Samd4a, Samm50, Sap30bp, Sars2, Sart1, Sart3, Sash1, Sass6, Satb2, Sbf1, Sbf2, Scaf11, Scaf4,
Scaf8, Scap, Scaper, Scarb2, Scfd1, Scgn, Scin, Sclt1, Scml4, Scn2a, Scp2, Scrib, Scrn1, Scube1, Scyl2, Sdad1, Sdk1, Sdsl, Sec14l2, Sec14l4, Sec22c, Sec23b, Sec24c, Sec31a, Sec61g,
Secisbp2l, Seh1l, Selenbp1, Selenoi, Sema3b, Sema4a, Sema4d, Sema5a, Sema6c, Sema7a, Senp6, Senp7, Sepsecs, Septin2, Septin7, Septin8, Septin9, Sergef, Serinc1, Serpinb2, Sestd1, Setd3, Setd5, Setdb1, Setx,
Sez6l2, Sf3b3, Sf3b4, Sfmbt1, Sft2d2, Sfxn1, Sfxn2, Sfxn3, Sgk1, Sgta, Sh3bgrl, Sh3bp4, Sh3d19, Sh3gl1, Sh3kbp1, Shc1, Shcbp1, Shfl, Shkbp1, Shprh, Shq1, Shroom2, Sidt1, Sik3, Sin3a,
Sirt2, Sirt3, Ska1, Skap1, Skap2, Slain1, Slain2, Slc12a1, Slc12a2, Slc12a7, Slc12a8, Slc12a9, Slc13a3, Slc15a2, Slc16a3, Slc16a4, Slc16a5, Slc1a3, Slc1a4, Slc1a5, Slc20a1, Slc23a1, Slc25a12, Slc25a28, Slc25a3,
Slc25a36, Slc25a38, Slc25a39, Slc25a4, Slc2a1, Slc2a12, Slc2a5, Slc30a7, Slc35a1, Slc35a3, Slc35b1, Slc35d4, Slc35f2, Slc35g1, Slc36a4, Slc37a1, Slc37a3, Slc38a12, Slc39a10, Slc39a11, Slc3a2, Slc41a1, Slc41a3, Slc43a1, Slc44a1,
Slc44a4, Slc48a1, Slc4a7, Slc4a8, Slc60a1, Slc71a1, Slc8a3, Slc9b1, Slc9b2, Slc9c2, Slc9d1, Slco1b2, Slfn14, Slirp, Slit3, Slk, Smad1, Smad4, Smarca2, Smarca5, Smarcad1, Smarcal1, Smarcc1, Smarcd3, Smc1b,
Smc5, Smco2, Smg5, Smg7, Smim19, Smoc2, Smpd2, Sms, Smtn, Smu1, Smug1, Smurf1, Smurf2, Smyd3, Smyd5, Snapc3, Snapc4, Snd1, Snf8, Snrnp48, Snrpa, Snrpb2, Sntn, Snx1, Snx11,
Snx14, Snx16, Snx29, Snx5, Snx6, Snx8, Sod1, Sorbs1, Sorbs2, Sorl1, Sox9, Spata13, Spata17, Spata18, Spata21, Spata7, Spatc1l, Spen, Spidr, Spint1, Spire2, Spmip6, Spock1, Spon1, Spopl,
Spp1, Sppl2b, Sppl3, Spsb2, Sptbn1, Sptbn5, Sptlc1, Sptlc2, Sqle, Srebf1, Srebf2, Srfbp1, Srgap3, Srp72, Srpra, Srpx2, Srrd, Srrm1, Srrm2, Srrt, Srsf1, Srsf7, Ssc5d, Ssuh2, St3gal1,
Stab1, Stab2, Stac, Stard10, Stard3, Stard5, Stil, Stim1, Stip1, Stk24, Stk31, Stk32a, Stk33, Strbp, Strip2, Strn, Strn3, Stx2, Stx4, Stxbp2, Stxbp5, Stxbp5l, Styx, Sugt1, Sulf1,
Sumf2, Supt6h, Supv3l1, Susd3, Svep1, Svip, Swt1, Syndig1, Syne2, Syngr3, Synpo, Synrg, Syt11, Sytl3, Tac4, Tacc3, Taf15, Taf1a, Taf1c, Taf1d, Taf2, Taf3, Tamm41, Tanc1, Tanc2,
Taok1, Taok3, Tap1, Tap2, Tarbp1, Tarbp2, Tars1, Tas1r1, Tasor, Tasor2, Tbc1d13, Tbc1d15, Tbc1d32, Tbc1d5, Tbc1d8, Tbcd, Tbl3, Tbx10, Tbx18, Tbx3, Tc2n, Tcaim, Tcf12, Tcf25, Tcf7l1,
Tcf7l2, Tcp1, Tctn2, Tctn3, Tdrd3, Tdrd6, Tead2, Tead3, Tecpr2, Tedc2, Telo2, Tenm2, Tenm3, Tep1, Tepsin, Tesk2, Tex10, Tex2, Tfap2a, Tfb2m, Tfcp2, Tg, Tgif1, Tgm4, Tgoln2,
Thbs2, Them4, Themis, Themis2, Thoc1, Thop1, Thsd7b, Tial1, Tiam1, Tiam2, Tie1, Timm21, Timm22, Timm44, Timm50, Timmdc1, Tinag, Tiparp, Tjp1, Tjp3, Tk1, Tle3, Tle4, Tle6, Tln1,
Tm6sf2, Tm9sf1, Tm9sf3, Tmc4, Tmc5, Tmcc1, Tmco1, Tmco4, Tmco6, Tmed10, Tmed5, Tmed9, Tmem102, Tmem109, Tmem129, Tmem131, Tmem132a, Tmem14a, Tmem14c, Tmem156, Tmem161a, Tmem161b, Tmem167a, Tmem192, Tmem205,
Tmem245, Tmem259, Tmem260, Tmem43, Tmem44, Tmem62, Tmem87a, Tmem87b, Tmem8b, Tmem97, Tmprss4, Tmprss5, Tmtc1, Tmtc2, Tnc, Tnfaip2, Tnfaip3, Tnfrsf10b, Tnfrsf11a, Tnfrsf25, Tnfrsf8, Tnk1, Tnks2, Tnn, Tnpo1,
Tnpo2, Tnrc18, Tnrc6b, Togaram1, Tom1l1, Tonsl, Top1, Top1mt, Top2a, Topbp1, Tox, Tox4, Tp53bp1, Tpm1, Tpm3, Tpmt, Tpo, Tpr, Tpte2, Trabd, Traf7, Traip, Tram1, Trap1, Trappc3l,
Trappc4, Trappc8, Treml1, Treml2, Trerf1, Trim16, Trim17, Trim23, Trim24, Trim26, Trim27, Trim29, Trim3, Trim37, Trim46, Trim5, Trim50, Trio, Trip12, Trmt10b, Trmt44, Trmt9b, Trpc4, Trpc4ap, Trpm4,
Trpm7, Trpv4, Trrap, Tsacc, Tsen2, Tsnare1, Tsnaxip1, Tspan11, Tspan8, Tspoap1, Tsr3, Tstd2, Ttc21b, Ttc22, Ttc27, Ttc3, Ttc39b, Ttc7b, Ttf2, Tti2, Ttk, Ttll10, Ttll12, Ttll5, Ttyh1,
Tuba4a, Tube1, Tubg2, Tubgcp3, Tufm, Tulp3, Tulp4, Tut7, Twf2, Txk, Txn1, Txndc16, Txndc17, Txnl1, Txnrd1, Tyro3, Tyrobp, Uaca, Uba1, Uba2, Uba3, Uba6, Ubap2, Ubash3b, Ube2b,
Ube2h, Ube2j1, Ube2q1, Ube2q2, Ube3b, Ube3c, Ube4a, Ube4b, Ubqln1, Ubr1, Ubr2, Ubr7, Ubxn4, Uchl1, Uck1, Ucp2, Uevld, Ufm1, Ufsp2, Ugcg, Ugdh, Uggt1, Uggt2, Ugp2, Uhrf1,
Uimc1, Ulk2, Umodl1, Unc5a, Unc5b, Unc93a, Unk, Upf2, Uprt, Urb2, Usb1, Ush1c, Usp16, Usp20, Usp30, Usp34, Usp36, Usp37, Usp42, Usp48, Usp53, Usp7, Usp9x, Utp20, Utp23,
Utp4, Utp6, Uty, Uvssa, Vapa, Vars1, Vars2, Vat1l, Vbp1, Vcan, Vcl, Vegfb, Vill, Vip, Virma, Vma12, Vmp1, Vps13a, Vps13c, Vps16, Vps26a, Vps28, Vps37c, Vps39, Vps53,
Vrk3, Vsig10, Vsig4, Vstm1, Vwa7, Vwa8, Vwde, Wac, Wbp2, Wdfy3, Wdfy4, Wdr12, Wdr19, Wdr36, Wdr43, Wdr44, Wdr5, Wdr54, Wdr59, Wdr62, Wdr76, Wdr81, Wdr90, Wdtc1, Wnk1,
Wnk2, Wrap73, Wsb1, Wwc1, Wwp1, Wwtr1, Xpnpep1, Xpnpep3, Xpo4, Xpr1, Xrcc5, Xrcc6, Xylb, Ybx1, Yeats2, Yes1, Yif1a, Yju2b, Ylpm1, Ypel3, Ythdc2, Ywhae, Zap70, Zbtb40, Zbtb41,
Zbtb7a, Zbtb7b, Zc3h13, Zc3h7a, Zcchc14, Zcchc17, Zcchc4, Zdhhc13, Zdhhc17, Zdhhc20, Zdhhc3, Zeb2, Zfand2a, Zfat, Zfhx3, Zfp106, Zfp207, Zfp236, Zfp276, Zfp280d, Zfp282, Zfp317, Zfp319, Zfp326, Zfp330,
Zfp34, Zfp347, Zfp35, Zfp354a, Zfp354c, Zfp37, Zfp397, Zfp407, Zfp410, Zfp446, Zfp458, Zfp512b, Zfp513, Zfp532, Zfp58, Zfp592, Zfp609, Zfp652, Zfp667, Zfp687, Zfp710, Zfp711, Zfp777, Zfp82, Zfp821,
Zfpl1, Zfr, Zfyve19, Zfyve9, Zkscan2, Zmat2, Zmym2, Zmynd15, Zmynd19, Zmynd8, Znfx1, Znhit6, Znrf3, Zp3, Zranb2, Zswim8, Zyg11b, Zyx, Zzef1
